Organism: Mus musculus
Source: Gene Ontology annotations
Aspect: biological process
Evidence codes: IEA electronic annotation; ISO sequence orthology

Genes annotated directly (3):
- Abat (4-aminobutyrate aminotransferase): involved in, ISO; IEA
- Egfr (epidermal growth factor receptor): involved in, ISO
- Nmu (neuromedin U): involved in, ISO; IEA

GO term: positive regulation of prolactin secretion
Any process that activates or increases the frequency, rate or extent of prolactin secretion.
Identifier: GO:1902722
Synonyms: up regulation of prolactin secretion; up-regulation of prolactin secretion; upregulation of prolactin secretion
Parent terms: is a positive regulation of protein secretion; is a positive regulation of peptide hormone secretion
Regulates: positively regulates prolactin secretion
